# WP_TGF_BETA_RECEPTOR_SIGNALING_PATHWAY

Organism: Mus musculus
Source: MSigDB 2026.2.Mm, WikiPathways

TGF beta receptor signaling pathway

Members (150):
Acvrl1, Anapc1, Anapc10, Anapc2, Anapc4, Anapc5, Anapc7, Ap2b1, Ar, Arrb2, Atf2, Atf3, Axin1, Axin2, Btrc, Camk2a, Camk2b, Camk2d, Camk2g, Cav1, Ccnb2, Ccnd1, Ccne1, Cd44, Cdc16,
Cdc23, Cdc25a, Cdc27, Cdk1, Cdk2, Cdk4, Cdk6, Cdkn1a, Cited1, Cops5, Crebbp, Ctcf, Ctnnb1, Cul1, Dab2, Daxx, Dcp1a, Dvl1, E2f4, E2f5, Eid2, Eif3i, Eng, Ep300, Erbin,
Esr1, Ets1, Fkbp1a, Fnta, Fos, Fosb, Foxg1, Foxh1, Foxo1, Foxo3, Foxo4, Fzr1, Gipc1, Hdac1, Hgs, Hnf4a, Hoxa9, Hspa8, Jun, Junb, Jund, Kat2b, Kpnb1, Lef1, Map2k3,
Map2k6, Map3k7, Mapk14, Mapk8, Mef2a, Mef2c, Myc, Ncoa1, Nfya, Nfyb, Nfyc, Nup153, Nup214, Pard3, Pias1, Pias2, Pik3r1, Pik3r2, Ppp2r2a, Prkar1b, Prkar2a, Prkcb, Prkcd, Rb1, Rbl1,
Rbl2, Rbx1, Rock1, Runx2, Sdc2, Ski, Skil, Skp1, Smad2, Smad3, Smad4, Smad6, Smad7, Smurf1, Smurf2, Snip1, Snw1, Snx1, Snx2, Snx4, Snx6, Sp1, Sparc, Stambpl1, Stk11,
Stk11ip, Strap, Sumo1, Tab1, Tfdp1, Tfdp2, Tgfb1, Tgfb2, Tgfb3, Tgfbr1, Tgfbr2, Tgfbr3, Tgif1, Trap1, Trp53, Trp73, Ube2d1, Ube2d2a, Ube2d3, Vdr, Xpo1, Yap1, Zeb1, Zeb2, Zfyve9

Exact source: WP258
